# PMC3263550 F2

Organism: Homo sapiens
Source: Enrichr library PFOCR Pathways 2023
Set type: genes read from a pathway figure of a published paper
Resource: https://pfocr.wikipathways.org/

Genes (9):
- CYP2D6 (cytochrome P450 family 2 subfamily D member 6 (gene/pseudogene))
- GPR37 (G protein-coupled receptor 37)
- PTEN (phosphatase and tensin homolog)
- SEPTIN5 (septin 5)
- SNCA (synuclein alpha)
- SNCAIP (synuclein alpha interacting protein)
- STX1A (syntaxin 1A)
- TH (tyrosine hydroxylase)
- UBA1 (ubiquitin like modifier activating enzyme 1)

Study: PMC3263550
